Gene set: SPONDYLOEPIPHYSEAL DYSPLASIA, MAROTEAUX TYPE
Species: Homo sapiens
Database: Harmonizome dataset CTD Gene-Disease Associations
Description: Spondyloepiphyseal dysplasia, Maroteaux type is a very rare type of spondyloepiphyseal dysplasia (see this term) described in fewer than 10 patients to date and characterized clinically by dysplastic epiphyses, short stature appearing in infancy, short neck, short and stubby hands and feet, scoliosis, genu valgum, abnormal pelvis, osteoporosis and osteoarthritis. (Orphanet Rare Disease Ontology, Orphanet_263482)
Link: http://ctdbase.org/detail.go?type=disease&acc=OMIM:184095
Set type: disease
Association: gene-disease associations by manual literature curation
Measurement: association by literature curation

Genes (1):
TRPV4
